Organism: Homo sapiens
Source: CellMarker 2.0
Tissue: Undefined
Condition: normal

Marker genes (6):
- C1orf54 (chromosome 1 open reading frame 54): review (PMID 33250080)
- CADM1 (cell adhesion molecule 1): review (PMID 33250080, 33601412)
- CLEC9A (C-type lectin domain containing 9A): review (PMID 33250080)
- RAB32 (RAB32, member RAS oncogene family): review (PMID 33250080)
- THBD (thrombomodulin): reported as CD141; review (PMID 33250080, 33601412)
- XCR1 (X-C motif chemokine receptor 1): review (PMID 33250080, 33601412)

Cell type: Conventional dendritic cell 1(cDC1), Undefined
Papers: Decoding the Heterogeneity of Human Dendritic Cell Subsets. Trends in immunology 2020 (PMID 33250080) | Tumor-infiltrating dendritic cell states are conserved across solid human cancers. The Journal of experimental medicine 2021 (PMID 33601412)
